TERF1
Homo sapiens, Harmonizome dataset MSigDB Cancer Gene Co-expression Modules

telomeric repeat binding factor (NIMA-interacting) 1. This gene encodes a telomere specific protein which is a component of the telomere nucleoprotein complex. This protein is present at telomeres throughout the cell cycle and functions as an inhibitor of telomerase, acting in cis to limit the elongation of individual chromosome ends. The protein structure contains a C-terminal Myb motif, a dimerization domain near its N-terminus and an acidic N-terminus. Two transcripts of this gene are alternatively spliced products. [provided by RefSeq, Jul 2008] (NCBI Entrez Gene Database, 7013)

Link: http://www.broadinstitute.org/gsea/msigdb/cards/MORF_TERF1
Set type: co-expressed gene
Association: gene-gene associations by co-expression of genes across collections of microarray samples
Measurement: gene expression by microarray or RNA-seq

Genes (65):
- ACP1 (acid phosphatase 1)
- ANAPC5 (anaphase promoting complex subunit 5)
- ARFGAP2 (ARF GTPase activating protein 2)
- ARFGEF1 (ARF guanine nucleotide exchange factor 1)
- ARIH2 (ariadne RBR E3 ubiquitin protein ligase 2)
- ATXN2L (ataxin 2 like)
- BRD8 (bromodomain containing 8)
- CAPZA1 (capping actin protein of muscle Z-line subunit alpha 1)
- CS (citrate synthase)
- CTDNEP1 (CTD nuclear envelope phosphatase 1)
- DDX39A (DExD-box helicase 39A)
- DDX49 (DEAD-box helicase 49)
- DHX38 (DEAH-box helicase 38)
- DNAJC8 (DnaJ heat shock protein family (Hsp40) member C8)
- EIF1AX (eukaryotic translation initiation factor 1A X-linked)
- EIF4A2 (eukaryotic translation initiation factor 4A2)
- EPRS1 (glutamyl-prolyl-tRNA synthetase 1)
- FOXJ3 (forkhead box J3)
- FUS (FUS DNA/RNA binding protein)
- GAK (cyclin G associated kinase)
- GNB1 (G protein subunit beta 1)
- GPAA1 (glycosylphosphatidylinositol anchor attachment 1)
- HNRNPD (heterogeneous nuclear ribonucleoprotein D)
- HNRNPK (heterogeneous nuclear ribonucleoprotein K)
- HNRNPR (heterogeneous nuclear ribonucleoprotein R)
- HNRNPU (heterogeneous nuclear ribonucleoprotein U)
- HNRNPUL1 (heterogeneous nuclear ribonucleoprotein U like 1)
- ILF2 (interleukin enhancer binding factor 2)
- KHDRBS1 (KH RNA binding domain containing, signal transduction associated 1)
- KRIT1 (KRIT1 ankyrin repeat containing)
- LRPPRC (leucine rich pentatricopeptide repeat containing)
- NAP1L4 (nucleosome assembly protein 1 like 4)
- NONO (non-POU domain containing octamer binding)
- PABPN1 (poly(A) binding protein nuclear 1)
- PDXDC2P-NPIPB14P (PDXDC2P-NPIPB14P readthrough, transcribed pseudogene)
- POLR2A (RNA polymerase II subunit A)
- POLR2C (RNA polymerase II subunit C)
- POM121 (POM121 transmembrane nucleoporin)
- PRPF8 (pre-mRNA processing factor 8)
- PTP4A2 (protein tyrosine phosphatase 4A2)
- PUM1 (pumilio RNA binding family member 1)
- PUM2 (pumilio RNA binding family member 2)
- RAD23A (RAD23 nucleotide excision repair protein A)
- RBM6 (RNA binding motif protein 6)
- RNF44 (ring finger protein 44)
- RNPS1 (RNA binding protein with serine rich domain 1)
- SAFB (scaffold attachment factor B)
- SEPTIN7 (septin 7)
- SERP1 (stress associated endoplasmic reticulum protein 1)
- SMARCC2 (SWI/SNF related BAF chromatin remodeling complex subunit C2)
- SMNDC1 (survival motor neuron domain containing 1)
- SNRNP200 (small nuclear ribonucleoprotein U5 subunit 200)
- SRRM1 (serine and arginine repetitive matrix 1)
- STARD7 (StAR related lipid transfer domain containing 7)
- STK24 (serine/threonine kinase 24)
- SUMO2 (small ubiquitin like modifier 2)
- TAX1BP1 (Tax1 binding protein 1)
- TCEA1 (transcription elongation factor A1)
- TERF1 (telomeric repeat binding factor 1)
- TIAL1 (TIA1 cytotoxic granule associated RNA binding protein like 1)
- U2AF1 (U2 small nuclear RNA auxiliary factor 1)
- XPO1 (exportin 1)
- XPO7 (exportin 7)
- XRCC5 (X-ray repair cross complementing 5)
- YWHAQ (tyrosine 3-monooxygenase/tryptophan 5-monooxygenase activation protein theta)
